Rhinovirus C capsid protein VP4
Homo sapiens, Enrichr library Virus-Host PPI P-HIPSTer 2020

Set type: human proteins that interact, or are predicted to interact, with a virus or viral protein
Resource: http://phipster.org/

Genes (10):
PFAS SRC ATM GRB2 STAT3 UBC STAT1 SQSTM1 UBD NMT1
